Disease: DOORS syndrome
Species: Rattus norvegicus
Database: Rat Genome Database disease ontology annotations
Description: A syndrome characterized by sensorineural deafness, onychodystrophy, osteodystrophy, seizures, and intellectual disability that has material basis in homozygous or compound heterozygous mutation in the TBC1D24 gene on chromosome 16p13.3.
Identifier: DOID:0111627
Synonyms: autosomal recessive deafness-onychodystrophy syndrome; brachydactyly due to absence of distal phalanges; deafness, onychodystrophy, osteodystrophy, and mental retardation syndrome; deafness, onychodystrophy, osteodystrophy, impaired intellectual development, and seizures syndrome; deafness-onychodystrophy-osteodystrophy-intellectual disability-seizures syndrome; deafness-onychodystrophy-osteodystrophy-intellectual disability syndrome
Parent terms: is a autosomal recessive disease; is a sensorineural hearing loss; is a intellectual disability; is a syndrome; is a Malformed Nails; is a Congenital Hand Deformities; is a Craniofacial Abnormalities
Evidence codes: ISO sequence orthology

Genes annotated directly (4):
- Cdh1 (cadherin 1): ISO from ClinVar PMID:25741868
- Opa1 (OPA1, mitochondrial dynamin like GTPase): ISO from ClinVar PMID:25326637
- Atp6v1c1 (ATPase H+ transporting V1 subunit C1): ISO from ClinVar PMID:25741868
- Tbc1d24 (TBC1 domain family, member 24): ISO from OMIM; ISO from ClinVar PMID:1029242
